Organism: Homo sapiens
Source: Harmonizome dataset GO Molecular Function Annotations 2025
Set type: molecular function
Association: gene-molecular function associations from curated gene annotations
Measurement: association by literature curation

Genes (11):
- AKR1C1 (aldo-keto reductase family 1 member C1)
- AKR1C2 (aldo-keto reductase family 1 member C2)
- AMBP (alpha-1-microglobulin/bikunin precursor)
- CCDC144A (coiled-coil domain containing 144A)
- EPDR1 (ependymin related 1)
- HIF1AN (hypoxia inducible factor 1 subunit alpha inhibitor)
- MAG (myelin associated glycoprotein)
- PCK1 (phosphoenolpyruvate carboxykinase 1)
- PHYH (phytanoyl-CoA 2-hydroxylase)
- RTN4R (reticulon 4 receptor)
- SFTPA2 (surfactant protein A2)

Gene set: carboxylic acid binding
Interacting selectively and non-covalently with a carboxylic acid, any organic acid containing one or more carboxyl (COOH) groups or anions (COO-). (Gene Ontology, GO_0031406)
Link: http://amigo.geneontology.org/amigo/term/GO:0031406
